# GRIA1

Organism: Homo sapiens
Source: miEAA, miRTarBase mature

microRNAs (3):
- hsa-miR-192-5p
- hsa-miR-335-5p
- hsa-miR-124-3p
